Mycobacterium sp. MCS: curated Gene Ontology annotations
Source: UniProt-GOA
Evidence codes: ISS sequence or structural similarity

cell surface (cellular component, GO:0009986)
- groEL2 (Chaperonin GroEL 2): located in, ISS

carbohydrate phosphorylation (biological process, GO:0046835)
- mak (Maltokinase): involved in, ISS

trehalose biosynthetic process (biological process, GO:0005992)
- mak: involved in, ISS

alpha,alpha-trehalose-phosphate synthase (GDP-forming) activity (molecular function, GO:0047260)
- otsA (Trehalose-6-phosphate synthase): enables, ISS

alpha,alpha-trehalose-phosphate synthase (UDP-forming) activity (molecular function, GO:0003825)
- otsA: enables, ISS

long-chain fatty acid [acyl-carrier-protein] ligase activity (molecular function, GO:0008922)
- mbtM (Medium/long-chain-fatty-acid--[acyl-carrier-protein] ligase MbtM): enables, ISS

protein homodimerization activity (molecular function, GO:0042803)
- pheA (Prephenate dehydratase): enables, ISS
